Organism: Pseudomonas aeruginosa PAO1
Source: Gene Ontology annotations
Aspect: molecular function
Evidence codes: IBA biological aspect of ancestor; IEA electronic annotation

Genes annotated directly (1):
- ispG: enables, IEA; IBA

GO term: 4-hydroxy-3-methylbut-2-en-1-yl diphosphate synthase activity (ferredoxin)
Catalysis of the reaction: (E)-4-hydroxy-3-methylbut-2-en-1-yl diphosphate + H2O + 2 oxidized ferredoxin = 2-C-methyl-D-erythritol 2,4-cyclodiphosphate + 2 reduced ferredoxin.
Identifier: GO:0046429
Synonyms: (E)-4-hydroxy-3-methylbut-2-en-1-yl-diphosphate:oxidized ferredoxin oxidoreductase activity
Parent terms: is a oxidoreductase activity, acting on CH or CH2 groups, with an iron-sulfur protein as acceptor
